Organism: Homo sapiens
Source: Harmonizome dataset Pathway Commons Protein-Protein Interactions
Set type: interacting protein
Association: protein-protein associations from low-throughput or high-throughput protein-protein interaction data
Measurement: association by data aggregation

Genes (460):
GNAT2, IDH1, DOCK8, MYO1E, CAPZA1, ADCY6, M6PR, NXN, GRK2, NUCLEOLIN, ZWILCH, SLC1A5, ACTG2, TMPO, HAUS3, MOGS, ADCY9, SERPINB8, AARSD1, PPP1CC, XPOT, UBC, GRK6, ADCY8, KIF5A,
SRPRA, ESYT2, SERPINH1, COPG1, EIF3D, UQCRC2, PSMD2, GARS1, DNM3, SSNA1, LPCAT1, PRMT1, FDFT1, CLPX, TUBB8, PCM1, BABAM1, TRAP1, AP2B1, PLK1, BZW2, GNAT3, MSH2, CYRIA, NCAPG,
PTK2B, HSP90AA2P, HAUS4, GNB4, KCTD12, COLGALT1, XRCC5, SUN2, TUBB4A, ADCY5, PRKACA, PSMC3, TUFM, ATP2A2, CTPS2, HCN2, DARS1, HARS1, SURF4, EIF3I, ABRAXAS2, RRM1, ATP1A2, CPT1A, AP1B1,
SART3, RAPGEF4, PARK7, ATP6V1B2, PSMC4, HNRNPM, TRIP13, ALDH2, FASN, CCT6A, TIMM23, MYO1F, CSTF3, AGPAT5, DDOST, PRKAR2B, MELK, KIF5B, BABAM2, LIN7C, TNKS, RANGAP1, CYRIB, MCM4, PAICS,
QARS, GNB2, VARS1, ARHGEF2, LANCL1, EIF4A2, UBA7, HAUS1, HAUS6, PRKAG1, CTPS1, ATG7, IPO5, TECR, HNRNPH1, ATAD3A, EEF1D, RNPEP, BEGAIN, CORO7, RIMBP2, POLD1, STXBP2, TNPO1, NIBAN1,
PLIN3, PPP1CB, LRP1, ATL3, COPB1, CPSF6, CCT7, HSP90B1, PKLR, GRK7, CUL4A, LMAN2, BAG6, PRKAR2A, HSP90AB2P, ESR2, PRKCD, CLGN, LPCAT2, ATP2B2, LRRC47, PSMD7, TIMM50, KARS1, EFTUD2,
AARS1, PPP1CA, PPT1, SEC63, TNPO2, PHGDH, SEC23B, ESYT1, PSMC5, HSP90AA4P, GRK5, MYH9, PFKL, CNOT10, SDHA, XRCC6, DYNC1I2, SUMO1, MLF2, CARS1, HSP90AA1, XPO7, PDCD6IP, SYNCRIP, ABCD1,
EIF4A1, OGDHL, GALK1, SCCPDH, DNAJA1, HNRNPR, GRK1, ACTN2, MARS1, PABPC3, FAF2, RPS6KA1, HSP90AB1, HAUS8, CAND1, CANX, WDR77, SLC25A12, SLC3A2, GPT2, WASHC5, UGGT2, PABPC1, PLS3, GNAT1,
PRKAR1B, GRK3, KIF5C, GNAI3, IPO8, PLOD1, CYC1, EIF3H, NSF, SHMT2, ABRAXAS1, EIF3A, PDIA6, DNM2, CDC37, ERGIC3, ACTN1, RPLP0, PSMD1, DNAJA2, GNAI1, PPP2R2A, PSMC6, SFXN4, PPP2CB,
ELMO2, SCAMP3, CARD9, EEF2, ADCY4, ERLIN2, PBDC1, PFDN6, USP3, VCP, HCN3, EIF4G3, ATP1A1, PSMD11, VPS4B, CYFIP2, EXOC5, SPATA2, PSMD12, GFPT1, MICU1, DNM1, PSMD13, ATP2B3, ACOT8,
PSMA4, ACTN3, ATP6V1H, PFDN4, TRIM28, GFPT2, XPO4, DPYSL2, PRDX5, DCTN2, GNAS, PLAA, CNOT3, ATP2B4, KLC1, GNAO1, NOMO1, KPNB1, MRPL53, TUBB1, SH3BP1, ZMPSTE24, ACTG1, PSMD6, SFXN3,
ALAD, SCFD2, LCP1, MAPK1, HADHB, ACTN4, COPA, IMMT, CCT8, DDX39A, MCM6, IKBKG, HAUS7, CKAP4, UBE3C, DIS3, HSPA9, CAMK2D, NONO, GRK4, COPE, TUBG1, CAP1, PSMD14, EIF3G,
OGDH, CBR3, NCSTN, UBA1, ATAD3C, IKBKB, PCBP2, SF3A1, ATP5F1B, ERLIN1, PDHB, RPS6KB1, COPB2, FAR1, STAT3, RNH1, PRRC2B, PRKDC, UBXN1, HNRNPD, KHSRP, CSE1L, COPG2, SQOR, GART,
SMARCB1, ARHGEF7, IKBIP, LRPPRC, ATXN10, CCT3, CUL4B, ITGB2, AASDHPPT, GMPS, ACLY, AKAP5, HAT1, ALDH18A1, RAPGEF3, DYNC1LI2, PRKACB, EIF4G1, ESR1, ATP2A1, CYFIP1, HAUS2, GNA13, AHCY, DHX9,
UIMC1, ADCY1, DHCR7, PLS1, KTN1, PRKAR1A, IARS1, IMPDH2, PABPC4, HEATR3, TPP1, ATP2B1, LARS1, LRRC8C, VDAC2, DNM1L, AIMP1, MIMS1, ATP2A3, TARS1, PFKP, CLTC, HADHA, ATP1A3, HSPD1,
VPS4A, DLST, EIF3B, XPO1, XRCC4, AFG3L2, ATAD1, HCN1, RPS6KA3, ATP4A, ADCY3, NCKAP1L, TUBB3, DHX15, AP3B1, SCYL1, WDTC1, SLC25A24, CYLD, RPS6KA2, DNAJC9, BUB3, BRCC3, EIF3F, PDHA1,
NDUFS1, APEH, GNB1, DDB1, OLA1, PRR4, CCT5, IDH2, NRDC, ADCY7, MCM2, ILKAP, DHCR24, CAT, VPS35, ALDH1L2, SLIRP, GNA12, PRMT5, CSDE1, LPAR4, RBBP4, HCN4, ARHGAP4, NEK9,
PSMD3, ADK, ADCY2, FKBP8, HSP90AB4P, RARS1, CASK, CCT2, CHI3L1, SLC25A13, IQGAP1, TOR1AIP2, ATP1A4, IPO9, ARF4, PPA2, ATP6V1A, PCBP1, TUBAL3, EEF1G, USP15, OPLAH, SSBP1, CNOT11, CAPN2,
NDUFA5, OTULINL, SLC7A5, MTA2, SLC25A11, EIF3C, SGK1, IPO7, HAUS5, GNAI2

Set: GNAL
guanine nucleotide binding protein (G protein), alpha activating activity polypeptide, olfactory type. This gene encodes a stimulatory G protein alpha subunit which mediates odorant signaling in the olfactory epithelium. This protein couples dopamine type 1 receptors and adenosine A2A receptors and is widely expressed in the central nervous system. Mutations in this gene have been associated with dystonia 25 and this gene is located in a susceptibility region for bipolar disorder and schizophrenia. Alternative splicing results in multiple transcript variants. [provided by RefSeq, Dec 2013] (NCBI Entrez Gene Database, 2774)
Link: http://www.ncbi.nlm.nih.gov/gene/2774
